Gene set: costamere
Species: Homo sapiens
Database: Harmonizome dataset COMPARTMENTS Curated Protein Localization Evidence Scores
Description: Regular periodic sub membranous arrays of vinculin in skeletal and cardiac muscle cells, these arrays link Z-discs to the sarcolemma and are associated with links to extracellular matrix. (Gene Ontology, GO_0043034)
Set type: cellular component
Association: protein-cellular component associations by integrating evidence from manual literature curation
Measurement: association by literature curation

Genes (21):
- PGM5 (phosphoglucomutase 5)
- SYNM (synemin)
- DMD (dystrophin)
- KRT19 (keratin 19)
- SVIL (supervillin)
- VCL (vinculin)
- ANK3 (ankyrin 3)
- FLNC (filamin C)
- PLEC (plectin)
- AHNAK (AHNAK nucleoprotein)
- AHNAK2 (AHNAK nucleoprotein 2)
- ANK2 (ankyrin 2)
- ILK (integrin linked kinase)
- SMPX (small muscle protein X-linked)
- HOMER1 (homer scaffold protein 1)
- CMYA5 (cardiomyopathy associated 5)
- DAG1 (dystroglycan 1)
- SDC4 (syndecan 4)
- KRT8 (keratin 8)
- FXR1 (FMR1 autosomal homolog 1)
- TRPC1 (transient receptor potential cation channel subfamily C member 1)
